Organism: Mus musculus
Source: MSigDB 2026.2.Mm, Mammalian Phenotype Ontology

Members (7):
- Wnt9b (WNT family member 9B)
- Safb (scaffold attachment factor B)
- Foxc1 (forkhead box C1)
- Gmnc (geminin coiled-coil domain containing)
- Wnt7a (WNT family member 7A)
- Postn (periostin, osteoblast specific factor)
- Vgf (VGF nerve growth factor inducible)

Gene list: MP_SMALL_OVIDUCT
reduced size of the tube through which the ova pass from the ovary to the uterus
Exact source: MP:0009070
